Organism: Mus musculus
Source: Gene Ontology annotations
Aspect: cellular component
Evidence codes: IBA biological aspect of ancestor; IDA direct assay; IEA electronic annotation; ISO sequence orthology; ISS sequence or structural similarity; NAS non-traceable author statement

Genes annotated directly (14):
- Exosc4 (exosome component 4): part of, NAS PMID:20531386; IBA
- Exosc1 (exosome component 1): part of, NAS PMID:20531386; IBA
- Exosc7 (exosome component 7): part of, NAS PMID:20531386; IBA
- Carhsp1 (calcium regulated heat stable protein 1): colocalizes with, IDA PMID:21078874
- Dis3 (DIS3 homolog, exosome endoribonuclease and 3'-5' exoribonuclease): part of, IBA
- Gtpbp1 (GTP binding protein 1): part of, ISS; ISO; IEA
- Exosc10 (exosome component 10): part of, NAS PMID:20531386
- Exosc2 (exosome component 2): part of, NAS PMID:20531386; IBA
- Exosc5 (exosome component 5): part of, NAS PMID:20531386; IBA
- Dis3l (DIS3 like exosome 3'-5' exoribonuclease): part of, NAS PMID:20531386; ISS; IBA; IEA; 1 more
- Exosc3 (exosome component 3): part of, NAS PMID:20531386; IBA; IEA; ISO
- Exosc6 (exosome component 6): part of, NAS PMID:20531386; IBA
- Exosc8 (exosome component 8): part of, NAS PMID:20531386; IBA
- Exosc9 (exosome component 9): part of, NAS PMID:20531386; IBA

GO term: cytoplasmic exosome (RNase complex)
A ribonuclease complex that has 3-prime to 5-prime processive hydrolytic exoribonuclease activity producing 5-prime-phosphomonoesters. Participates in a multitude of cellular RNA processing and degradation events preventing nuclear export and/or translation of aberrant RNAs. Restricted to processing linear and circular single-stranded RNAs (ssRNA) only. RNAs with complex secondary structures may have to be unwound or pre-processed by co-factors prior to entering the complex, esp if the 3-prime end is structured.
Identifier: GO:0000177
Synonyms: cytoplasmic exosome (ribonuclease complex); cytoplasmic exosome multienzyme ribonuclease complex; prokaryotic exosome multienzyme ribonuclease complex
Parent terms: is a exosome (RNase complex); part of cytoplasm
